# regulation of microtubule-based movement

Organism: Homo sapiens
Source: Harmonizome dataset GO Biological Process Annotations 2025
Set type: biological process
Association: gene-biological process associations from curated gene annotations
Measurement: association by literature curation

Any process that modulates the rate, frequency, or extent of microtubule-based movement, the movement of organelles, other microtubules and other particles along microtubules, mediated by motor proteins. (Gene Ontology, GO_0060632)

Genes (15):
HDAC6, LAMP1, DYNLT2B, NEFH, DRC2, DRC1, CHURC1-FNTB, CFAP298, TTC21B, IGBP1, METAP2, CLXN, PROC, FNTA, HAP1

Link: http://amigo.geneontology.org/amigo/term/GO:0060632
